Organism: Drosophila melanogaster
Source: FlyBase gene groups

Members (2):
- AcCoAS (Acetyl Coenzyme A synthase)
- DIP2 (DISCO Interacting Protein 2)

Gene group: Acetate-coa ligases (ACOAL)
Identifier: FBgg0001773
Parent terms: subgroup of Carbon-sulfur ligases (CSLIG)
